Organism: Homo sapiens
Source: Enrichr library Rummagene transcription factors
Set type: gene sets mined from supplementary tables of open-access papers
Resource: https://rummagene.com/

Genes (11):
- AP2S1 (adaptor related protein complex 2 subunit sigma 1)
- CACNG8 (calcium voltage-gated channel auxiliary subunit gamma 8)
- CD33 (CD33 molecule)
- DACT3 (dishevelled binding antagonist of beta catenin 3)
- KLK4 (kallikrein related peptidase 4)
- MBOAT7 (membrane bound acylglycerophosphatidylinositol O-acyltransferase MBOAT7)
- ODAD1 (outer dynein arm docking complex subunit 1)
- SIGLEC6 (sialic acid binding Ig like lectin 6)
- SLC8A2 (solute carrier family 8 member A2)
- VSIG10L (V-set and immunoglobulin domain containing 10 like)
- ZNF446 (zinc finger protein 446)

Set: PMC10361959-41419 2023 5985 MOESM1 ESM.pdf-812-ZNF83 ZNF83
Study: PMC10361959
